# PMC8724844-bt-30-1-98-supple2.xlsx-Hallmark pathways-BHLHE40 BHLHE40

Organism: Homo sapiens
Source: Enrichr library Rummagene transcription factors
Set type: gene sets mined from supplementary tables of open-access papers
Resource: https://rummagene.com/

Genes (39):
PRIM1 SDAD1 PIM1 HMGCR HCCS HSP90B1 PLAT MYH4 MERTK CRYZ FBP1 GNAI1 CASP9 ICAM1 RETSAT KPNA2 PNRC1 CLCN2 POLH EIF2S2 MUC1 WNT16 HMMR ACSL5 ITPK1
CDKN3 HGF BLVRA HSP90B2P TPD52 SOD2 PRIM2 SPI1 CENPF IL1B DLG5 ZMIZ1 ECM1 ACTN2

Study: PMC8724844
